uridine kinase activity
Homo sapiens, Gene Ontology annotations

Catalysis of the reaction: ATP + uridine = ADP + UMP.

Identifier: GO:0004849
Synonyms: uridine phosphokinase activity
Parent terms: is a nucleoside kinase activity
Aspect: molecular function
Evidence codes: EXP inferred from experiment; IBA biological aspect of ancestor; IDA direct assay; IEA electronic annotation; TAS traceable author statement

Genes annotated directly (4):
- CMPK1 (cytidine/uridine monophosphate kinase 1): enables, TAS PMID:10462544
- UCK1 (uridine-cytidine kinase 1): enables, IDA PMID:11306702; IEA; IBA
- UCK2 (uridine-cytidine kinase 2): enables, IDA PMID:11306702; EXP PMID:11494055; IDA PMID:27239701; IDA PMID:35583288; 2 more
- UCKL1 (uridine-cytidine kinase 1 like 1): enables, IDA PMID:35583288; TAS; IEA; IBA
